# LINC01076

Organism: Homo sapiens
Source: Enrichr library lncHUB lncRNA Co-Expression
Set type: genes whose expression correlates most with the named gene across public RNA-seq samples
Resource: https://amp.pharm.mssm.edu/lnchub/

Genes (100):
- ACSL6 (acyl-CoA synthetase long chain family member 6)
- ADAD2 (adenosine deaminase domain containing 2)
- ADARB2 (adenosine deaminase RNA specific B2 (inactive))
- ADGRB1 (adhesion G protein-coupled receptor B1)
- ALDOC (aldolase, fructose-bisphosphate C)
- AMER2 (APC membrane recruitment protein 2)
- AMER3 (APC membrane recruitment protein 3)
- ANTXRL (ANTXR like)
- APBB1 (amyloid beta precursor protein binding family B member 1)
- ATP9A (ATPase phospholipid transporting 9A)
- BAAT (bile acid-CoA:amino acid N-acyltransferase)
- BBS4 (Bardet-Biedl syndrome 4)
- BZW2 (basic leucine zipper and W2 domains 2)
- CACNA1E (calcium voltage-gated channel subunit alpha1 E)
- CAPN3 (calpain 3)
- CASTOR3P (CASTOR family member 3, pseudogene)
- CATSPERG (catsper channel auxiliary subunit gamma)
- CDH20 (cadherin 20)
- CERS1 (ceramide synthase 1)
- CLIP2 (CAP-Gly domain containing linker protein 2)
- CMTM5 (CKLF like MARVEL transmembrane domain containing 5)
- CNDP1 (carnosine dipeptidase 1)
- CNP (2',3'-cyclic nucleotide 3' phosphodiesterase)
- CNTN3 (contactin 3)
- CPAP (centrosome assembly and centriole elongation protein)
- DBNDD2 (dysbindin domain containing 2)
- DIP2C (DIP2 acetate--CoA ligase C (putative))
- DPYSL2 (dihydropyrimidinase like 2)
- ENHO (energy homeostasis associated)
- EPHA5 (EPH receptor A5)
- ERVV-2 (endogenous retrovirus group V member 2, envelope)
- FEZ1 (fasciculation and elongation protein zeta 1)
- FNIP2 (folliculin interacting protein 2)
- FSD1 (fibronectin type III and SPRY domain containing 1)
- GPX3 (glutathione peroxidase 3)
- H2BW2 (H2B.W histone 2)
- HEPACAM (hepatic and glial cell adhesion molecule)
- HEPN1 (hepatocellular carcinoma, down-regulated 1)
- HTR1D (5-hydroxytryptamine receptor 1D)
- IFI30 (IFI30 lysosomal thiol reductase)
- ITPK1 (inositol-tetrakisphosphate 1-kinase)
- KCNE5 (potassium voltage-gated channel subfamily E regulatory subunit 5)
- KCNJ10 (potassium inwardly rectifying channel subfamily J member 10)
- KIZ (kizuna centrosomal protein)
- KLHL32 (kelch like family member 32)
- LRRC27 (leucine rich repeat containing 27)
- MIR9-1HG (MIR9-1 host gene)
- MSANTD3-TMEFF1 (MSANTD3-TMEFF1 readthrough)
- MTMR6 (myotubularin related protein 6)
- MTURN (maturin, neural progenitor differentiation regulator homolog)
- MVB12B (multivesicular body subunit 12B)
- MYO7A (myosin VIIA)
- MYO7B (myosin VIIB)
- NCAM1 (neural cell adhesion molecule 1)
- NEK3 (NIMA related kinase 3)
- NKAIN4 (sodium/potassium transporting ATPase interacting 4)
- NUP58 (nucleoporin 58)
- NXF2 (nuclear RNA export factor 2)
- NXF2B (nuclear RNA export factor 2B)
- NXF5 (nuclear RNA export factor 5)
- OR51I1 (olfactory receptor family 51 subfamily I member 1)
- PAH (phenylalanine hydroxylase)
- PAQR6 (progestin and adipoQ receptor family member 6)
- PASD1 (PAS domain containing repressor 1)
- PHACTR3 (phosphatase and actin regulator 3)
- PIK3R6 (phosphoinositide-3-kinase regulatory subunit 6)
- PLEKHB1 (pleckstrin homology domain containing B1)
- PPP2R2B (protein phosphatase 2 regulatory subunit Bbeta)
- PRSS38 (serine protease 38)
- R3HDML (R3H domain containing like)
- RAB42 (RAB42, member RAS oncogene family)
- RNF6 (ring finger protein 6)
- RRAGD (Ras related GTP binding D)
- SALL3 (spalt like transcription factor 3)
- SERP2 (stress associated endoplasmic reticulum protein family member 2)
- SFXN2 (sideroflexin 2)
- SLAIN1 (SLAIN family member 1)
- SLC45A4 (solute carrier family 45 member 4)
- SLC6A15 (solute carrier family 6 member 15)
- SPACA1 (sperm acrosome associated 1)
- SPACA3 (sperm acrosome associated 3)
- SPATS1 (spermatogenesis associated serine rich 1)
- SUCLA2 (succinate-CoA ligase ADP-forming subunit beta)
- SV2B (synaptic vesicle glycoprotein 2B)
- SYS1-DBNDD2 (SYS1-DBNDD2 readthrough (NMD candidate))
- TAFA5 (TAFA chemokine like family member 5)
- TCP11X2 (t-complex 11 family, X-linked 2)
- THRA (thyroid hormone receptor alpha)
- TMEFF1 (transmembrane protein with EGF like and two follistatin like domains 1)
- TMEM169 (transmembrane protein 169)
- TRIM63 (tripartite motif containing 63)
- TRPC7 (transient receptor potential cation channel subfamily C member 7)
- TSC22D4 (TSC22 domain family member 4)
- UBE2U (ubiquitin conjugating enzyme E2 U)
- VSTM2B (V-set and transmembrane domain containing 2B)
- VXN (vexin)
- ZDHHC3 (zDHHC palmitoyltransferase 3)
- ZNF114 (zinc finger protein 114)
- ZNF536 (zinc finger protein 536)
- ZNF778 (zinc finger protein 778)
